GBP7 (Homo sapiens): relations recorded in curated interaction databases

GBP7 interacts with CPNE2 (IntAct/BioGRID) [PMID 32296183]; GBP2 (IntAct/BioGRID) [PMID 28514442, 33961781]; GBP6 (IntAct/BioGRID) [PMID 28514442, 33961781]; GOLGA4 (BioGRID) [PMID 33961781]; PBX3 (IntAct/BioGRID) [PMID 32296183]; SYNE1 (BioGRID) [PMID 33961781]; SYNE2 (BioGRID) [PMID 33961781].